Phenotype: selective angioblast sprouting
Species: Danio rerio
Database: ZFIN single-gene phenotypes, by affected structure or process
Description: The segregation of angioblasts into discrete arterial and venous vessels from one common precursor vessel.
Identifier: GO:0035474
Parent terms: is a anatomical structure formation involved in morphogenesis; part of blood vessel morphogenesis
Aspect: biological process

Genes whose perturbation gives this phenotype (2):
- flt4 (fms related receptor tyrosine kinase 4): (disrupted) WT + MO1-flt4 ZDB-PUB-091023-30
- meis1b (Meis homeobox 1 b): (disrupted) y1Tg + MO1-meis1b ZDB-PUB-101108-31
